positive regulation of nucleocytoplasmic transport
Homo sapiens, Harmonizome dataset GO Biological Process Annotations 2025

Any process that activates or increases the frequency, rate or extent of the directed movement of substances between the nucleus and the cytoplasm. (Gene Ontology, GO_0046824)

Link: http://amigo.geneontology.org/amigo/term/GO:0046824
Set type: biological process
Association: gene-biological process associations from curated gene annotations
Measurement: association by literature curation

Genes (47):
- ANP32B (acidic nuclear phosphoprotein 32 family member B)
- BAG3 (BAG cochaperone 3)
- CAMK1 (calcium/calmodulin dependent protein kinase I)
- CHP2 (calcineurin like EF-hand protein 2)
- CPSF6 (cleavage and polyadenylation specific factor 6)
- DHX9 (DExH-box helicase 9)
- DMAP1 (DNA methyltransferase 1 associated protein 1)
- ECT2 (epithelial cell transforming 2)
- EFCAB7 (EF-hand calcium binding domain 7)
- EMD (emerin)
- EP300 (EP300 lysine acetyltransferase)
- FLNA (filamin A)
- FZR1 (fizzy and cell division cycle 20 related 1)
- GAS6 (growth arrest specific 6)
- GSK3B (glycogen synthase kinase 3 beta)
- HCLS1 (hematopoietic cell-specific Lyn substrate 1)
- HDAC3 (histone deacetylase 3)
- HYAL2 (hyaluronidase 2)
- IFNG (interferon gamma)
- IL1B (interleukin 1 beta)
- IPO5 (importin 5)
- JUP (junction plakoglobin)
- KHDRBS1 (KH RNA binding domain containing, signal transduction associated 1)
- MAVS (mitochondrial antiviral signaling protein)
- NCBP2 (nuclear cap binding protein subunit 2)
- NEDD4 (NEDD4 E3 ubiquitin protein ligase)
- NRDE2 (NRDE-2, necessary for RNA interference, domain containing)
- PIK3R1 (phosphoinositide-3-kinase regulatory subunit 1)
- PIK3R2 (phosphoinositide-3-kinase regulatory subunit 2)
- PRKCD (protein kinase C delta)
- PRP4K (pre-mRNA processing factor kinase PRP4K)
- PSEN1 (presenilin 1)
- RAN (RAN, member RAS oncogene family)
- RAPGEF3 (Rap guanine nucleotide exchange factor 3)
- RBM22 (RNA binding motif protein 22)
- SIRT6 (sirtuin 6)
- SMAD3 (SMAD family member 3)
- TGFB1 (transforming growth factor beta 1)
- TPR (translocated promoter region, nuclear basket protein)
- TRIM28 (tripartite motif containing 28)
- UBR5 (ubiquitin protein ligase E3 component n-recognin 5)
- XBP1 (X-box binding protein 1)
- XPO4 (exportin 4)
- YWHAE (tyrosine 3-monooxygenase/tryptophan 5-monooxygenase activation protein epsilon)
- ZC3H12A (zinc finger CCCH-type containing 12A)
- ZIC1 (Zic family zinc finger 1)
- ZPR1 (ZPR1 zinc finger)
